Disease: Abnormality of prenatal development or birth
Species: Homo sapiens
Database: DisGeNET, all sources
UMLS: C4025797
Class: Finding

Score 0.1 to 0.3 (23):
- ANK2 (ankyrin 2)
- CALM1 (calmodulin 1)
- CALM2 (calmodulin 2)
- CAV3 (caveolin 3)
- CYP11B1 (cytochrome P450 family 11 subfamily B member 1)
- ERCC2 (ERCC excision repair 2, TFIIH core complex helicase subunit)
- ERCC3 (ERCC excision repair 3, TFIIH core complex helicase subunit)
- GTF2E2 (general transcription factor IIE subunit 2)
- KCNE1 (potassium voltage-gated channel subfamily E regulatory subunit 1)
- KCNH2 (potassium voltage-gated channel subfamily H member 2)
- KCNJ5 (potassium inwardly rectifying channel subfamily J member 5)
- KCNQ1 (potassium voltage-gated channel subfamily Q member 1)
- SCN4B (sodium voltage-gated channel beta subunit 4)
- SCN5A (sodium voltage-gated channel alpha subunit 5)
- SCN10A (sodium voltage-gated channel alpha subunit 10)
- SNTA1 (syntrophin alpha 1)
- RNF113A (ring finger protein 113A)
- NOS1AP (nitric oxide synthase 1 adaptor protein)
- KCNE2 (potassium voltage-gated channel subfamily E regulatory subunit 2)
- AKAP9 (A-kinase anchoring protein 9)
- TRDN (triadin)
- MPLKIP (M-phase specific PLK1 interacting protein)
- GTF2H5 (general transcription factor IIH subunit 5)
